# gtp metabolic process

Organism: Homo sapiens
Source: Harmonizome dataset GO Biological Process Annotations 2015
Set type: biological process

The chemical reactions and pathways involving GTP, guanosine triphosphate. (Gene Ontology, GO_0046039)

Genes (10):
AK3, NME1, NME3, NME4, NME5, NME6, NME7, NME8, NME9, RP2

Link: http://amigo.geneontology.org/amigo/term/GO:0046039
